GO term: 3-deoxyglucosone dehydrogenase (NAD+) activity
Species: Gallus gallus
Database: Gene Ontology annotations
Description: Catalysis of the reaction: 3-deoxyglucosone + H2O + NAD+ = 2-dehydro-3-deoxy-D-gluconate + 2 H+ + NADH.
Identifier: GO:0106373
Parent terms: is a aldehyde dehydrogenase (NAD+) activity
Aspect: molecular function
Evidence codes: IEA electronic annotation; ISS sequence or structural similarity

Genes annotated directly (1):
- ALDH1A1 (aldehyde dehydrogenase 1 family member A1): enables, IEA; ISS
